SPDEF
Homo sapiens, miEAA, miRTarBase mature

microRNAs (4):
hsa-miR-510-5p, hsa-miR-204-5p, hsa-let-7c-5p, hsa-miR-335-5p
